Organism: Homo sapiens
Source: DGIdb

Targets (4):
- CYP2D6 (cytochrome P450 family 2 subfamily D member 6 (gene/pseudogene)): DTC
- DRD2 (dopamine receptor D2): agonist; GuideToPharmacology, PharmGKB, TEND, TTD, TdgClinicalTrial
- DRD3 (dopamine receptor D3): agonist; GuideToPharmacology, TEND, TdgClinicalTrial
- DRD4 (dopamine receptor D4): TdgClinicalTrial

Compound: ROPINIROLE
